GO term: anterograde axonal transport of mitochondrion
Species: Sus scrofa
Database: Gene Ontology annotations
Description: The directed movement of mitochondria along microtubules in axons away from the cell body and towards the presynapse.
Identifier: GO:0098957
Synonyms: anterograde axon transport of mitochondria
Parent terms: is a anterograde axonal transport; is a axonal transport of mitochondrion
Aspect: biological process
Evidence codes: IBA biological aspect of ancestor

Genes annotated directly (3):
- KIF5C (kinesin family member 5C): involved in, IBA
- KIFC2 (kinesin family member C2): involved in, IBA
- KIF5B (kinesin family member 5B): involved in, IBA
